Organism: Homo sapiens
Source: miEAA, miRWalk Diseases mature

microRNAs (9):
- hsa-miR-98-5p
- hsa-miR-143-3p
- hsa-miR-127-3p
- hsa-miR-155-5p
- hsa-miR-26a-5p
- hsa-miR-34b-5p
- hsa-let-7a-5p
- hsa-miR-34b-3p
- hsa-let-7b-5p

microRNA set: Burkitt Lymphoma
